AMPylase activity
Saccharomyces cerevisiae S288C, Gene Ontology annotations

Catalysis of the reaction: ATP + protein = diphosphate + adenylyl-protein; mediates the addition of an adenylyl (adenosine 5'-monophosphate; AMP group) to L-serine, L-threonine, and L-tyrosine residues in target proteins.

Identifier: GO:0070733
Synonyms: adenosine monophosphate-protein transferase activity
Parent terms: is a adenylyltransferase activity
Aspect: molecular function
Evidence codes: IBA biological aspect of ancestor; IDA direct assay; IEA electronic annotation

Genes annotated directly (1):
- FMP40 (Fmp40p): enables, IDA PMID:30270044; IDA (part of protein adenylylation; part of cell redox homeostasis; occurs in mitochondrion) PMID:30270044; IBA; IEA
